protein maturation
Aspergillus nidulans FGSC A4, Gene Ontology annotations

Any process leading to the attainment of the full functional capacity of a protein.

Identifier: GO:0051604
Parent terms: is a protein metabolic process; part of gene expression
Child terms with annotated genes: protein folding (78); peptide pheromone maturation (3); peptidyl-hypusine biosynthetic process (2); protein lipoylation (4); attachment of GPI anchor to protein (5); protein processing (18); CAAX-box protein maturation (2); GPI anchored protein biosynthesis (30)
Aspect: biological process
Evidence codes: IBA biological aspect of ancestor; IEA electronic annotation

Genes annotated directly: involved in, IBA; IEA (8):
isa1, ANIA_01407, ANIA_01525, ANIA_09460, ANIA_11133, ANIA_01528, sec11, ANIA_06191

Genes annotated directly: involved in, IBA (8):
- ANIA_00447 (NifU family protein)
- ANIA_05953 (HesB/IscA family protein)
- ANIA_01390 (copper metallochaperone ATX1)
- mia40
- ANIA_01328 (peptide alpha-N-acetyltransferase complex A subunit ARD1)
- ANIA_00139 (protein ahrA)
- ANIA_10480 (GTP-binding protein)
- ANIA_06140 (protein npgA)

Genes annotated directly: involved in, IEA (10):
- ANIA_01372 (rhomboid protease PCP1)
- ANIA_03149 (putative mitochondrial inner membrane protease subunit Imp2)
- ANIA_03686 (uncharacterized protein)
- ANIA_04947 (dolichyl-phosphate beta-D-mannosyltransferase)
- ANIA_05588 (i-AAA protease YME1)
- ANIA_06841 (putative mitochondrial inner membrane protease subunit 1)
- ANIA_10178 (uncharacterized protein)
- hsp60 (chaperone ATPase hsp60)
- kexB (kexin KEX2)
- ramB (bifunctional protein farnesyltransferase/protein geranylgeranyltransferase)

Further genes annotated to more specific terms (128):
- AN0122
- AN10778
- AN6010
- AN9486
- ANIA_00049 (PIG-L family deacetylase)
- ANIA_00075 (protein tigA)
- ANIA_00108 (tubulin-specific chaperone D)
- ANIA_00135 (uncharacterized protein)
- ANIA_00315 (uncharacterized protein)
- ANIA_00367 (uncharacterized protein)
- ANIA_00380 (protein cyp10)
- ANIA_00381 (chaperonin-containing T-complex subunit CCT2)
- ANIA_00636 (phosphatidylinositol N-acetylglucosaminyltransferase SPT14)
- ANIA_00747 (mitochondrial processing peptidase)
- ANIA_00858 (chaperone ATPase HSP104)
- ANIA_00862 (tubulin-binding prefolding complex subunit GIM3)
- ANIA_00871 (GPI-anchor transamidase)
- ANIA_00892 (DnaJ domain protein)
- ANIA_00910 (phosphatidylserine decarboxylase 1)
- ANIA_01074 (glycine decarboxylase subunit H)
- ANIA_01104 (mitochondrial-processing protease subunit alpha)
- ANIA_01205 (prefoldin subunit 5)
- ANIA_01510 (ER oxidoreductin)
- ANIA_01573 (pepsin-like aspartic protease)
- ANIA_01661 (protein ricA)
- ANIA_01662 (polysaccharide biosynthesis domain-containing protein)
- ANIA_01780 (aminopeptidase)
- ANIA_01796 (putative manganese ion homeostasis (Fr))
- ANIA_01851 (chaperonin-containing T-complex subunit CCT8)
- ANIA_01904 (chaperonin-containing T-complex subunit CCT5)
- ANIA_02051 (Hsp90 co-chaperone cdc37)
- ANIA_02056 (CCDC47 family protein)
- ANIA_02096 (putative glycerol:H+ symporter (Gup1))
- ANIA_02149 (chaperonin-containing T-complex alpha subunit TCP1)
- ANIA_02238 (putative DnaJ domain protein Psi)
- ANIA_02417 (telomere length regulation TEL2 family protein)
- ANIA_02432 (GroES family chaperonin)
- ANIA_02731 (type I HSP40 co-chaperone YDJ1)
- ANIA_02918 (chaperonin-containing T-complex subunit CCT4)
- ANIA_03060 (tubulin-binding prefolding complex subunit YKE2)
- ANIA_03070 (chaperonin-containing T-complex subunit CCT6)
- ANIA_03091 (M13 family metallopeptidase)
- ANIA_03134 (chaperonin-containing T-complex subunit CCT3)
- ANIA_03321 (uncharacterized protein)
- ANIA_03463 (DnaJ and TPR domain protein)
- ANIA_03673 (putative prefoldin subunit 1)
- ANIA_03826 (GPI-anchor transamidase subunit GAB1)
- ANIA_04033 (putative prefoldin subunit 2)
- ANIA_04235 (PGAP3/PER1 family protein)
- ANIA_04441 (uncharacterized protein)
- ANIA_04495 (uncharacterized protein)
- ANIA_04557 (ATP-dependent metallopeptidase FtsH/Yme1/Tma family protein)
- ANIA_04561 (protein phnB)
- ANIA_04602 (tubulin-binding prefolding complex subunit PAC10)
- ANIA_04616 (protein ssz1)
- ANIA_04781 (lipoyl(octanoyl) transferase LIP2)
- ANIA_05011 (putative integral plasma membrane protein)
- ANIA_05152 (chitin synthase export chaperone)
- ANIA_05414 (uncharacterized protein)
- ANIA_05438 (HSP70/90 family co-chaperone CNS1)
- ANIA_05602 (AHA1 family protein)
- ANIA_05713 (chaperonin-containing T-complex subunit CCT7)
- ANIA_05732 (putative lipoate--protein ligase)
- ANIA_05868 (sterol homeostasis protein ARV1)
- ANIA_05970 (putative disulfide isomerase)
- ANIA_06128 (uncharacterized protein)
- ANIA_06162 (protein-S-isoprenylcysteine carboxyl O-methyltransferase)
- ANIA_06170 (putative DnaJ domain protein)
- ANIA_06487 (pepsin-like aspartic protease)
- ANIA_06528 (CAAX prenyl protease)
- ANIA_06589 (mannose-ethanolamine phosphotransferase GPI13)
- ANIA_06593 (uncharacterized protein)
- ANIA_07143 (putative ribosome associated DnaJ chaperone Zuotin)
- ANIA_07360 (putative DnaJ domain protein (Mas5))
- ANIA_07650 (putative Rho GTPase activator (Sac7))
- ANIA_08070 (protein pigP)
- ANIA_08075 (deoxyhypusine synthase)
- ANIA_08605 (peptidylprolyl isomerase cyp1)
- ANIA_08631 (peptidylprolyl isomerase FKBP2)
- ANIA_09101 (J domain-containing protein)
- ANIA_09409 (protein HGH1)
- ANIA_10157 (PIG-Y family protein)
- ANIA_10439 (GPI-anchor transamidase subunit GAA1)
- ANIA_10611 (mismatch repair ATPase MSH2)
- ANIA_10987 (uncharacterized protein)
- ANIA_11227 (uncharacterized protein)
- ANIA_11231 (zinc metalloprotease)
- atg4
- atp23
- bipA (Hsp70 family chaperone bipA)
- cdc123 (cell proliferation protein CDC123)
- chs7
- clxA (calnexin)
- cpr2
- cpr6
- cwc27 (protein cwc27)
- cyp1
- cyp10
- cyp3 (peptidylprolyl isomerase cyp4)
- cyp4 (peptidylprolyl isomerase cypA)
- cyp8
- fkbp3 (peptidylprolyl isomerase family protein FKBP4)
- fprA
- gpi10 (putative glycosylphosphatidylinositol-alpha 1,2 mannosyltransferase)
- gpi14
- gpi16 (GPI-anchor transamidase subunit GPI16)
- grpE (mitochondrial nucleotide exchange factor MGE1)
- gwt1 (glucosaminyl-phosphotidylinositol O-acyltransferase)
- hsp70 (molecular chaperone Hsp70)
- hsp78 (chaperone ATPase HSP78)
- hsp88 (Hsp70 chaperone Hsp88)
- hsp90 (chaperone Hsp90)
- las21 (mannose-ethanolamine phosphotransferase LAS21)
- lia1
- mcd4
- MZM1
- nudC (protein nudC)
- pbn1
- pdiA (protein disulfide isomerase PDI1)
- phb1 (prohibitin subunit PHB1)
- PIG-S (GPI-anchor transamidase GPI17)
- pigc (phosphatidylinositol N-acetylglucosaminyltransferase)
- prp8 (U4/U6-U5 snRNP complex subunit PRP8)
- PSD2
- rot1
- smp3 (glycosylphosphatidylinositol-alpha 1,2 mannosyltransferase smp3)
- wos2 (Hsp90 cochaperone SBA1)
- zpr1 (zinc finger-containing protein ZPR1)
